Organism: Candida albicans SC5314
Source: Gene Ontology annotations
Aspect: biological process
Evidence codes: IBA biological aspect of ancestor; IEA electronic annotation; IGI genetic interaction; IMP mutant phenotype

Genes annotated directly (9):
- CAALFM_CR01180WA (uncharacterized protein): acts upstream of or within, IEA | involved in, IBA
- VRP1 (Vrp1p): acts upstream of or within, IMP PMID:20656786
- MYO2 (myosin 2): acts upstream of or within, IMP PMID:12583918
- MSS4 (1-phosphatidylinositol-4-phosphate 5-kinase): acts upstream of or within, IGI with SGD:S000002616 PMID:12055293
- CAALFM_C401950WA (F-actin-capping protein subunit beta): acts upstream of or within, IEA | involved in, IBA
- NCE102 (Nce102p): acts upstream of or within, IMP PMID:24281718
- MYO5 (myosin 5): acts upstream of or within, IMP PMID:12455956
- SLA1 (cytoskeletal protein-binding protein): acts upstream of or within, IMP PMID:22787279
- ARP2 (actin-related protein 2): acts upstream of or within, IMP PMID:20141603

Genes annotated directly: acts upstream of or within, IEA (5):
ENT2, BNI1, BNR1, RHO3, SCP1

Genes annotated directly: involved in, IBA (8):
- AGE1 (Age1p)
- BNI4 (Bni4p)
- CAALFM_C505440CA (uncharacterized protein)
- CAALFM_C700830CA (uncharacterized protein)
- GEA2 (Arf family guanine nucleotide exchange factor)
- GVP36 (Gvp36p)
- LRG1 (Lrg1p)
- SLM2 (phosphatidylinositol 4,5-bisphosphate-binding protein)

Further genes annotated to more specific terms (50):
- ARC15 (Arc15p)
- CAALFM_CR07190WA (uncharacterized protein)
- CAALFM_C307280CA (uncharacterized protein)
- SLA2 (Sla2p)
- MLC1 (Mlc1p)
- RAC1 (Rho family GTPase)
- CAALFM_CR03520CA (uncharacterized protein)
- ARC19 (Arc19p)
- RVS161 (amphiphysin-like protein)
- COF1 (cofilin)
- SAC6 (fimbrin)
- BUD2 (Bud2p)
- AGE3 (Age3p)
- SRV2 (adenylate cyclase-binding protein)
- TPM2 (tropomyosin)
- PRK1 (serine/threonine protein kinase)
- ARC40 (Arc40p)
- MYO1 (myosin 1)
- FMP45 (Fmp45p)
- ABP2 (Abp2p)
- CDC14 (phosphoprotein phosphatase)
- SUR7 (Sur7p)
- SPR28 (Spr28p)
- CAALFM_CR00600CA (uncharacterized protein)
- BZZ1 (Bzz1p)
- ARP3 (actin-related protein 3)
- END3 (End3p)
- MOB2 (Mob2p)
- CDC42 (Rho family GTPase)
- CBK1 (serine/threonine protein kinase)
- CDC11 (septin)
- CAALFM_C204850CA (uncharacterized protein)
- CAALFM_C209710CA (uncharacterized protein)
- CRL1 (Rho family GTPase)
- ARC18 (Arc18p)
- AKL1 (serine/threonine protein kinase)
- CAALFM_C503370CA (uncharacterized protein)
- BUD14 (protein phosphatase regulator)
- PFY1 (profilin)
- WAL1 (actin-binding protein)
- SEP7 (septin)
- CAALFM_C206770WA (uncharacterized protein)
- CRN1 (Crn1p)
- RHO1 (Rho family GTPase)
- IQG1 (Iqg1p)
- ARC35 (Arc35p)
- RHO2 (Rho family GTPase)
- CAALFM_C106700WA (uncharacterized protein)
- KIN2 (serine/threonine protein kinase)
- RGD3 (Rgd3p)

GO term: actin cytoskeleton organization
A process that is carried out at the cellular level which results in the assembly, arrangement of constituent parts, or disassembly of cytoskeletal structures comprising actin filaments and their associated proteins.
Identifier: GO:0030036
Synonyms: actin cytoskeleton organisation
Parent terms: is a cytoskeleton organization; is a actin filament-based process
Child terms with annotated genes: actin filament organization (39); cortical actin cytoskeleton organization (29); establishment or maintenance of actin cytoskeleton polarity (6); actomyosin structure organization (18); mating projection actin fusion focus assembly (3)
